# PPARA (peroxisome proliferator activated receptor alpha)

Organism: Homo sapiens
Source: DoRothEA
Confidence scale: A (highest, curated) to E (lowest, predicted from motifs or co-expression)

Confidence A, negative mode of regulation (7):
ACSL1 APOBR APOC3 CPT1A MMP9 TUBA1B UCP1

Confidence A, positive mode of regulation (25):
ACOX1, ACOX2, ANGPTL4, APOA1, APOA4, APOA5, APOB, CCND1, CD36, CYP1A1, CYP4A11, CYP7A1, FABP1, FABP3, FADS2, HMGCS1, HMGCS2, LPL, MMP12, MYC, NFKBIA, PANK1, PCK1, PTGS2, SERPINE1
